megalencephaly-severe kyphoscoliosis-overgrowth syndrome
Homo sapiens, GenCC gene-disease validity submissions

Identifier: MONDO:0018710

Genes (1):
- HERC1 (HECT and RLD domain containing E3 ubiquitin protein ligase family member 1): supportive (autosomal recessive, Orphanet) PMID:26138117 PMID:27108999
